Organism: Sus scrofa
Source: Gene Ontology annotations
Aspect: molecular function
Evidence codes: IEA electronic annotation

Genes annotated directly (2):
- AIFM2 (AIF family member 2): enables, IEA
- DCXR (dicarbonyl and L-xylulose reductase): enables, IEA

Further genes annotated to more specific terms (28):
A0A8W4F6I5, A0A8W4FK40, ADH4, CBR1, CBR3, CBR4, CRYZ, ND1, ND2, ND3, ND4, ND4L, ND5, ND6, NDUFB7, NDUFS1, NDUFS2, NDUFS3, NDUFS4, NDUFS7, NDUFS8, NDUFV1, NDUFV2, NQO1, RTN4IP1,
TP53I3, VAT1, VAT1L

GO term: oxidoreductase activity, acting on NAD(P)H, quinone or similar compound as acceptor
Catalysis of an oxidation-reduction (redox) reaction in which NADH or NADPH acts as a hydrogen or electron donor and reduces a quinone or a similar acceptor molecule.
Identifier: GO:0016655
Parent terms: is a oxidoreductase activity, acting on NAD(P)H
Child terms with annotated genes: NAD(P)H dehydrogenase (quinone) activity (6); quinone reductase (NADPH) activity (5); NADH dehydrogenase (ubiquinone) activity (18)
